Disease: nephronophthisis-like nephropathy 1
Species: Rattus norvegicus
Database: Rat Genome Database disease ontology annotations
Description: A nephronophthisis that has material basis in homozygous mutation in the XPNPEP3 gene on chromosome 22q13.2.
Identifier: DOID:0111117
Synonyms: NPHPL1; XPNPEP3-RELATED CONDITION
Parent terms: is a nephronophthisis
Evidence codes: ISO sequence orthology

Genes annotated directly (2):
- Rangap1 (RAN GTPase activating protein 1): ISO from ClinVar
- Xpnpep3 (X-prolyl aminopeptidase 3): ISO from OMIM; ISO from ClinVar PMID:16199547
